Biogenic amine synthesis
Homo sapiens, Harmonizome dataset WikiPathways Pathways 2024

Link: https://www.wikipathways.org/pathways/WP550.html
Set type: pathway
Association: protein-pathway associations from curated pathways
Measurement: association by literature curation

Genes (15):
- AANAT (aralkylamine N-acetyltransferase)
- ACHE (acetylcholinesterase (Yt blood group))
- ASMT (acetylserotonin O-methyltransferase)
- CHAT (choline O-acetyltransferase)
- COMT (catechol-O-methyltransferase)
- DBH (dopamine beta-hydroxylase)
- DDC (dopa decarboxylase)
- GAD1 (glutamate decarboxylase 1)
- GAD2 (glutamate decarboxylase 2)
- HDC (histidine decarboxylase)
- MAOA (monoamine oxidase A)
- PAH (phenylalanine hydroxylase)
- PNMT (phenylethanolamine N-methyltransferase)
- TH (tyrosine hydroxylase)
- TPH1 (tryptophan hydroxylase 1)
